Organism: Sus scrofa
Source: Gene Ontology annotations
Aspect: biological process
Further genes annotated only to more specific terms: 516
Evidence codes: IEA electronic annotation

Genes annotated directly: involved in, IEA (15):
OVOL3, PTEN, KNG1, KAT8, INHA, TF, BMP4, INHCA, LTF, IFNB1, OVOL2, ZFPM1, ARG2, CIDEA, CARTPT

GO term: negative regulation of multicellular organismal process
Any process that stops, prevents, or reduces the frequency, rate or extent of an organismal process, the processes pertinent to the function of an organism above the cellular level; includes the integrated processes of tissues and organs.
Identifier: GO:0051241
Synonyms: down regulation of multicellular organismal process; down-regulation of multicellular organismal process; downregulation of multicellular organismal process
Parent terms: is a negative regulation of biological process; is a regulation of multicellular organismal process
Regulates: negatively regulates multicellular organismal process
Child terms with annotated genes: negative regulation of cytokine production (140); negative regulation of glomerular filtration (1); negative regulation of Wnt signaling pathway involved in heart development (1); negative regulation of epithelial cell migration (10); negative regulation of epithelial to mesenchymal transition (25); negative regulation of very-low-density lipoprotein particle remodeling (3); negative regulation of lipoprotein particle clearance (5); negative regulation of muscle hypertrophy (12); negative regulation of muscle adaptation (2); negative regulation of ossification (25); negative regulation of nervous system process (3); negative regulation of gonadotropin secretion (3); negative regulation of mammary gland epithelial cell proliferation (3); negative regulation of tissue remodeling (10); negative regulation of plasma lipoprotein oxidation (2); negative regulation of hair cycle (1); negative regulation of keratinocyte differentiation (2); negative regulation of vasoconstriction (4); negative regulation of muscle contraction (11); negative regulation of embryonic development (1); negative regulation of photoreceptor cell differentiation (3); negative regulation of organ growth (6); negative regulation of behavior (2); negative regulation of muscle organ development (5); negative regulation of coagulation (29); negative regulation of cell activation (98); negative regulation of corticotropin secretion (1); negative regulation of hair follicle development (2); negative regulation of nervous system development (39); negative regulation of respiratory burst involved in inflammatory response (1); negative regulation of digestive system process (7); negative regulation of cartilage development (14); negative regulation of branching involved in lung morphogenesis (1); negative regulation of adiponectin secretion (1); negative regulation of kidney development (2); negative regulation of branching involved in ureteric bud morphogenesis (1); negative regulation of cold-induced thermogenesis (32); negative regulation of amyloid-beta clearance (4); negative regulation of relaxation of muscle (4); negative regulation of trophoblast cell migration (6); negative regulation of vasculature development (62); negative regulation of stem cell population maintenance (2); negative regulation of lens fiber cell differentiation (5); negative regulation of bone development (2); negative regulation of blood circulation (7); negative regulation of hemopoiesis (53); negative regulation of adipose tissue development (2); negative regulation of cardiocyte differentiation (7); negative regulation of gonad development (4); negative regulation of ureter smooth muscle cell differentiation (1); negative regulation of mesenchymal cell proliferation involved in lung development (1); negative regulation of steroid hormone secretion (4)
